Gene list: PMC3145766-pone.0022856.s007.xlsx-Down-reg-overrep-bp-BINGO-Unnamed 171
Species: Homo sapiens
Database: Enrichr library Rummagene signatures
Study: PMC3145766
Set type: gene sets mined from supplementary tables of open-access papers
Resource: https://rummagene.com/

Labelled down (11):
ITPR3, NR2C2, ZIC3, LYN, PIEZO1, SLC39A10, RRP9, HAUS8, ZNF217, PGM2, MGST2
